Organism: Homo sapiens
Source: miEAA, NPInter mature

microRNAs (2):
hsa-miR-214-3p, hsa-miR-431-3p

microRNA set: PTPN7
